# PMC10209520-LSA-2023-01904 TableS5.xlsx-TableS5-Table 5 Proteins Down-Regulated In Uhrf1 KO FGOs

Organism: Homo sapiens
Source: Enrichr library Rummagene signatures
Set type: gene sets mined from supplementary tables of open-access papers
Resource: https://rummagene.com/

Labelled down (294):
KIFBP LYRM4 C4A NUB1 TUSC3 CDC37L1 BUB1 SUCLA2 GAPVD1 CISD1 IGSF3 UQCRB ITGAV ARHGEF7 FKBP3 UFC1 PAN3 MAPKAP1 PEX16 GOLM1 LAMB1 COX17 TUBB6 RRM1 GPX4
NUP214 MTARC2 CELF2 AGPS ARL6IP1 NMT1 GNB4 SIRT2 LRPPRC DDX4 GALNT12 ABHD16A WDR5 TUBB2A CLIP2 GLOD4 PYCR2 ATP6V0A1 RELCH TUBA1A STRIP1 TUFM HID1 NDUFB10 SEC61B
PGLS SLC7A6OS SERPINB6 RELA MLH1 HAUS8 STXBP1 KDM2B MAD2L1 TUBB4A DLGAP4 RNF34 COX7A2L SMARCC1 GJA4 EIF5B CAMSAP1 COQ9 GPCPD1 GET4 TPR NAPA TUBB ACSF2 MTAP
PEX6 GCH1 PIP4P1 ABI2 CORO7 COPS5 VMA22 NAE1 FAT3 PRKAA1 SYNRG ESPL1 TULP3 OGFR NCEH1 PIP4K2A EIF4E3 UBE2D3 SURF1 C3 PDAP1 DTD2 SUB1 SLC6A7 PDK1
FDFT1 VPS52 DCXR KIF13A UGP2 FABP5P3 GFM2 KCTD3 FABP5 MCAT DOP1A GNB2 PRKACA ANKRD26 NINJ1 IPCEF1 TPT1 GGA3 TPT1P8 PTGES2 AP1S1 GEMIN5 CHMP2A RPL29 CRIP2
CPNE1 EZR SLC27A4 FAM221A PAQR6 TOLLIP RAB5B TMEM126A PANK3 CAPN7 ADA PRXL2A TOM1L1 PPP1R10 PLK1 RBMX ACAT2 EIF4G2 KYAT3 ITGA2 NECAP2 MT-CO3 PTGES3 H1-8 GNS
PRRC2C CACFD1 REXO2 HGS TSFM TBCB LNPK PGM1 FAM177A1 PPP1R18 CCS LYPLA2 ERGIC2 TUBB2B CHMP2B NXN HMCES BTF3L4 SDF2 ITGB3 MPST SRPK1 TNPO1 EIF2B1 CXADR
INPP5K PROX1 NRAS MLF1 CLTB SYPL1 TUBA4A CCDC69 COPB2 PDE3A APOA1 EIF2B2 TUBB4B HIKESHI LBR BICD2 ZNRD2 CLCN7 TPD52L2 ALAD ETFDH HARS1 FRMD8P1 EHD3 APCS
LRRC8E PLPP3 B4GALT2 TTC38 TK2 C4B GSS LARP4 CRK CLDN4 DCAF1 PYGB GGCT CLPB UHRF1 ZZEF1 UBR4 C4B_2 PLD3 TRIP13 TSLIG3A TUBB3 RPS6KA3 TMEM165 CLIP1
NLRP14 HES1 FBXO38 PTPN11 PCYOX1 SPTAN1 RPS6KA1 RPL32 XRCC5 PDCD10 MTMR7 DPCD MAP1B FAM107B PIN4 HSDL1 MYO18A PPM1B SOWAHB PDCD5 RRBP1 ARHGAP17 DNMT3A AP3B1 RPL27
USP24 STXBP2 DDX25 AP3M1 PEX14 GCN1 HNRNPDL PGRMC1 RNF141 RHOT1 ACP1 RPL31 RANBP3 SPIN1 ARL3 RPS15 NONO UBE2E1 FAM3C GSTM5 NACA DDX39B UGDH NUDCD3 FRMD8
ISCA1 SLC16A3 ENTPD1 UQCC2 CLCN5 TBCA TUBA1C GSTM1 TBC1D14 ACTBL2 CHMP1A PFN2 RETREG3 NECTIN1 BROX CD9 SCCPDH ARL2 DERA

Study: PMC10209520
